Set: macc1
Species: Homo sapiens
Database: Harmonizome dataset GeneRIF Biological Term Annotations
Description: metastasis associated in colon cancer 1. MACC1 is a key regulator of the hepatocyte growth factor (HGF; MIM 142409)-HGF receptor (HGFR, or MET; MIM 164860) pathway, which is involved in cellular growth, epithelial-mesenchymal transition, angiogenesis, cell motility, invasiveness, and metastasis. Expression of MACC1 in colon cancer (MIM 114500) specimens is an independent prognostic indicator for metastasis formation and metastasis-free survival (Stein et al., 2009 [PubMed 19098908]).[supplied by OMIM, Mar 2009] (NCBI Entrez Gene Database, 346389)
Set type: biological term
Association: gene-biological term associations from literature-supported statements describing functions of genes
Measurement: association by literature curation

Genes (13):
- MACC1 (MET transcriptional regulator MACC1)
- MET (MET proto-oncogene, receptor tyrosine kinase)
- PRPS1L1 (phosphoribosyl pyrophosphate synthetase 1 like 1)
- HGF (hepatocyte growth factor)
- RAC1 (Rac family small GTPase 1)
- ACTB (actin beta)
- NXPH1 (neurexophilin 1)
- MMP2 (matrix metallopeptidase 2)
- OCM (oncomodulin)
- MIR143 (microRNA 143)
- BZW1 (basic leucine zipper and W2 domains 1)
- RPA3 (replication protein A3)
- MMP9 (matrix metallopeptidase 9)
